Organism: Canis lupus familiaris
Source: Gene Ontology annotations
Aspect: biological process
Evidence codes: IBA biological aspect of ancestor; IEA electronic annotation

Genes annotated directly (7):
- NSUN6 (NOP2/Sun RNA methyltransferase 6): involved in, IBA
- METTL15 (methyltransferase like 15): involved in, IEA
- NSUN5 (NOP2/Sun RNA methyltransferase 5): involved in, IBA; IEA
- ALG9 (ALG9 alpha-1,2-mannosyltransferase): involved in, IEA
- METTL16 (methyltransferase 16, RNA N6-adenosine): involved in, IEA
- NOP2 (NOP2 nucleolar protein): involved in, IBA; IEA
- EMG1 (EMG1 N1-specific pseudouridine methyltransferase): involved in, IEA; IBA

Further genes annotated to more specific terms (2):
TRMT112, BUD23

GO term: rRNA base methylation
The addition of a methyl group to an atom in the nucleoside base portion of a nucleotide residue in an rRNA molecule.
Identifier: GO:0070475
Parent terms: is a rRNA methylation
Child terms with annotated genes: rRNA (guanine-N7)-methylation (2)
